GO term: sucrose:proton symporter activity
Species: Xenopus tropicalis
Database: Gene Ontology annotations
Description: Enables the transfer of a solute or solutes from one side of a membrane to the other according to the reaction: sucrose(out) + H+(out) = sucrose(in) + H+(in).
Identifier: GO:0008506
Synonyms: sucrose:hydrogen symporter activity
Parent terms: is a carbohydrate:proton symporter activity; is a sucrose:monoatomic cation symporter activity
Aspect: molecular function
Evidence codes: IBA biological aspect of ancestor

Genes annotated directly: enables, IBA (4):
LOC100496642, slc45a2, slc45a1, slc45a3
